# HCC827_LUNG

Organism: Homo sapiens
Source: Harmonizome dataset CCLE Cell Line Proteomics
Set type: cell line
Association: gene-cell line associations by differential expression of genes across cell lines
Measurement: protein expression by mass spectrometry

Lung Adenocarcinoma cell line (Cancer Cell Line Encyclopedia)

Genes (332):
TBCC, FLYWCH2, LSM14B, PROSER2, ACYP2, C14orf119, TYR, MLLT3, NEK7, NDUFAB1, SP140, UCK1, MRPL52, NECAP2, IRAK4, CALM2, GXYLT1, CUL2, MPG, HIKESHI, BANP, EIF3K, ALAD, SNAPC3, SETD7,
DCP1A, CMIP, LIMD1, PLEKHA1, CSNK1A1, BLNK, PRKD1, SLC25A33, LEMD2, DDX21, ERI3, TECPR1, IFNGR1, KRT23, ZFHX3, CASP3, RAD9A, HAUS2, PLEKHM2, CCDC22, DYNC1H1, PEX13, BRD8, ARSA, NUMA1,
EIF5A2, MAP1LC3A, LRPPRC, UBOX5, GGCT, VPS26A, STK25, TMEM219, GON4L, RNF114, NDRG1, ATAD3A, ECM1, ABHD6, DNAJB1, GLO1, LYST, JMJD1C, KIF14, KANK2, C1D, NPEPPS, USP5, MON1B, CA2,
TEX30, NUP214, DSCC1, STAMBPL1, TUT4, N4BP1, ARAF, CACTIN, FDPS, BTBD1, PPP1R21, CTSC, DHX15, WIPI1, TLE5, NOL4L, MVP, SERPINB6, ABHD17A, STAP2, SHC1, RAB3IL1, TMEM237, ATP6V1C1, ESF1,
MED7, MTRF1, TTC13, TOM1, XIAP, F5, C12orf57, ORAI1, NRCAM, TACC3, DKK3, TOPBP1, DVL2, ANPEP, TRIP10, SLC12A7, POLG, PACS2, CEP192, ICE2, HOMEZ, LPCAT1, CCNYL1, PIK3CA, ABCC5,
PTBP2, VSNL1, LARP4B, WDSUB1, PRSS23, CPLX2, RRM2B, WDR62, PSMG1, ACTL6A, MAF1, NCSTN, PYGO2, CBL, GBA1LP, GCC1, BCL7C, C2CD5, PEA15, SCN11A, TBCK, SNX7, KDM1A, RPN2, DYNLT3,
ACTG1, FGF2, TEX264, INCENP, SH3BGRL2, ANKRD26, LSM14A, SSU72, ARHGEF1, PPIA, TNNI3K, ADNP2, GMEB2, MACROH2A1, NNMT, SPATS2, RECQL4, HSPD1, ANAPC5, TRIM28, RPAP1, PSMA1, ERCC6L, KAT8, SEPHS1,
PFN1, ERLEC1, CHP1, TRAPPC13, SPTBN4, MTAP, BDH2, SERPINI1, ZBTB33, ATXN10, SLC39A14, TERF2, DDX46, SERPINB8, NELFCD, PDIA6, PRR14L, GSDME, ANP32E, HAUS5, BIN3, IARS1, HEXB, VPS26B, CEMIP2,
BCLAF3, POLR3E, CPNE5, METTL8, MB, CALB2, NISCH, NAP1L4, TRMU, HAUS3, PRADC1, NSD3, MKI67, GEMIN2, MALT1, ACADM, NCOA2, YJU2, HGSNAT, IQCB1, ALKBH7, EIF4ENIF1, LGALS8, RPS18, ZZEF1,
HELZ, ANTXR2, COMMD9, TPRG1L, TDG, TMEM248, TBC1D2B, PTRHD1, VKORC1L1, SBNO1, EHD1, CMPK2, SLC2A6, SYT7, PDZK1, TSC22D3, RNF40, ORC3, HLA-DRA, ATP6V1G1, KRT8, TUBA1C, SKA1, ARHGDIA, SLC25A20,
PTS, STT3A, BCAR1, FSTL1, PIP4K2A, SLC25A13, WDR76, DICER1, TPM1, SURF2, TFDP1, SMIM12, UBE2T, LIMA1, PKNOX1, SPAG9, SLC25A1, TASOR2, NT5C3A, ELOC, BOLA3, SIRT1, QNG1, HLA-C, CTDP1,
YIF1B, ZFX, FNDC3A, DOP1B, ARHGAP11A, RRM1, PPWD1, RBM3, MLF2, RAD23A, NEDD4, ATF6, NEDD8-MDP1, SYNGR1, HSD17B2, TTC33, APAF1, CDC42, CNBP, USP16, HES1, SLC6A9, L2HGDH, COXFA4, TGM2,
PRKAR1B, ARHGEF6, OGFOD1, TMX2, MAPK12, GMEB1, PRORP, HECTD3, MRPL16, PELO, PIEZO1, TUFT1, DOT1L, CNPY3, NDUFB3, ACY1, TATDN1, UMPS, ZNF787, CLCN2, KIN, MYO19, BAG1, PBK, HDAC1,
WASF1, UFC1, SDR39U1, CENPV, PLEC, TCEANC2, EIF4G2

Link: https://depmap.org/portal/cell_line/HCC827_LUNG
